Set: MP_ABNORMAL_HAIR_MEDULLA
Species: Mus musculus
Database: MSigDB 2026.2.Mm, Mammalian Phenotype Ontology
Description: anomalies of hair medullary cell formation and arrangement of the innermost core of the hair shaft
Exact source: MP:0003812

Members (12):
- Pkp3 (plakophilin 3)
- Sgk3 (serum/glucocorticoid regulated kinase 3)
- Liph (lipase H)
- Prss8 (serine protease 8 (prostasin))
- Egfr (epidermal growth factor receptor)
- Foxq1 (forkhead box Q1)
- Soat1 (sterol O-acyltransferase 1)
- Krt17 (keratin 17)
- Tgfa (transforming growth factor alpha)
- Zdhhc21 (zinc finger, DHHC domain containing 21)
- Dsp (desmoplakin)
- Krt75 (keratin 75)
